# NR1H3 (nuclear receptor subfamily 1 group H member 3)

Organism: Homo sapiens
Source: ChEA3 tissue library, brain
Content: genes co-expressed with the factor in samples of this tissue

Co-expressed genes (300):
RP11-528A10.1, ZNF587P1, PAGE2B, RP11-702F3.2, HIGD1AP11, ABC13-47488600E17.1, CTD-2014B16.1, RPL5P19, MUSK, TNFAIP6, PHB2P1, APOBEC3A, MCHR1, RP11-404K5.2, MLECP1, RPS2P41, AP000445.2, VN1R28P, RPS26P30, CTD-2207L17.1, RP11-758I14.3, AC092933.3, RP11-5O23.1, GPX1P2, TRMT61A,
ALDH16A1, RP3-405J10.2, ELL2P1, XPO6P1, AC005779.2, RP5-964H19.2, RP11-248J23.5, CIB4, SLC7A4, PPP1R3A, RESP18, NACAP6, AADACL2, CRYBB1, IGHV3-21, ZNF473, BP-2171C21.4, MRPS16P1, PAQR5, RP3-405J10.5, RP4-789D17.4, DMRTB1, CTD-2525I3.8, OR4D6, RPL30P3,
TSTD3P, CST5, NEK3, AQP10, RP11-441A11.1, ATP6V1G1P3, STK16, NGLY1, DSTNP2, C6, RP11-252O18.3, CD82, ANKRD31, THAP1, SCARF1, SAXO1, RP11-184C23.4, RP11-342M3.2, RPS27P20, CYP24A1, KLHL27, H4C10P, AC005682.6, RPL12P18, RPL19P14,
MS4A2, RP11-269C4.1, MICOS13, VN1R8P, SLC25A48, RP11-390G14.1, LLNLR-304A6.2, HMGN2P36, EXT2, COLEC10, LCMT2, CYP4F8, RP11-12A20.13, BTN3A2, PLEKHA3, RHBDF1, CCL5, HES6, RP11-637O19.3, PGBD4P2, DRG1, CDC25C, DNMT3A, MAP3K8, RP11-178C3.8,
RP11-486A14.1, FRG2LP, MYO1H, PAN3, MSH5-SAPCD1, TOX4, ENSAP2, SPATA31A3, RSL24D1P11, H3-7, TOPORS, RS1, DDX59, RNF222, NDUFA5P4, CTB-95D12.1, TSACC, SNORC, MEIKIN, CUL4A, OAF, SLC48A1, RPS17P5, WASF2, RPL19P13,
C1QTNF3, PSPN, EIF2B4, PCDHB7, KLRC3, TNFSF13B, PPM1N, ERVMER34-1, OR51A8P, RP5-1168A5.1, KLLN, AL022578.1, FAM197Y6, AC008264.4, CYP2A13, RAMACL, ECHDC3, GTF3AP6, CNPY4, MTND1P8, SFR1, RP11-476I15.6, BET1P1, NOTO, RP11-316M21.9,
PEX16, CT45A6, DNAJB5P1, RPL6P29, NOCT, GABARAP, VKORC1, B9D2, CARS2, SF3A3, SI, FOXH1, DCTN3, FAM197Y8, HCST, BTF3L4P3, TRIM58, AL135787.1, RPP25L, YIF1B, APOOL, TTF2, FAM197Y2, TRIM43CP, ATP5F1D,
FASTKD4, GJA9, RP11-12A20.8, FOXD4L1, ZBED10P, PIN1P1, LTO1, MRPL55, ARMC12, SCAMP3, CIITA, G6PC3, RPS2P28, C14orf180, RP11-101E3.5, RBM34, COX5BP3, MTND4P12, RP11-141P6.1, TBL1YP1, TUFM, BTBD17, DEFB112, CBY1, AC073065.3,
C1orf50, ETF1P1, SLC35H1, BUB3, VCX, CD69, GBP1P1, LTBR, TIMM23, ZNF788P, ZSCAN20, SP140L, HSD17B10, RP4-583P15.14, RNF168, ETF1, CLDND2, PSMB10, RP11-544O24.2, FAM90A17, UBE2G2, DBP, MRPS18CP6, HP, RP11-571F15.3,
ENY2, ANXA13, RP11-15H20.8, MFAP2, KRT8P35, RP11-84C10.1, PSMC3IP, CTD-2299I21.1, RP1-273G13.1, IRF7, OR2H1, ZBTB25, RP11-666A1.7, HMGA1P2, COMMD9, CH17-270A2.2, KIF4CP, MRPL53P1, ESPNL, TALDO1, EIF4E2, RP11-459A10.1, YWHAQP5, PIF1, LAMC3,
RPL32P33, MTND5P9, LINC01556, RP11-564D11.3, ITGAX, GABPB1, SLC52A1, BANF1P4, MED15P5, OTUB1, KRT18P11, CHRNG, USP50, RP11-565H13.3, NLRP2, RP11-214J9.1, ATP5MC2P4, RP4-775C13.1, TOR1AIP2, BTF3P4, PARD6B, GYPC, CZIB, LAMTOR4, MED20,
RP11-169K17.2, RABGGTA, MKRN9P, HNRNPA1P40, BROX, TBC1D7, H1-12P, RBM4, DPP9, RP11-812I20.2, ESCO2, ORC6, CNOT9, RP11-153I24.5, NINJ1, CTXN2, EVI2B, NME1-NME2, RIMKLBP2, ANO10, RP3-340B19.2, OR4D1, PRDX6, SULT2A1, OCSTAMP
